# glycoprotein transport

Organism: Bos taurus
Source: Gene Ontology annotations
Aspect: biological process
Evidence codes: IEA electronic annotation

The directed movement of a glycoprotein, a protein that contains covalently bound glycose (i.e. monosaccharide) residues, into, out of or within a cell, or between cells, by means of some agent such as a transporter or pore.

Genes annotated directly (2):
- ABCG1 (ATP binding cassette subfamily G member 1): involved in, IEA
- VLDLR (very low density lipoprotein receptor): involved in, IEA

Identifier: GO:0034436
Parent terms: is a protein transport; is a carbohydrate derivative transport
